Organism: Mus musculus
Source: TFLink, small- and large-scale evidence (part 1 of 2)

Targets (5142):
1700010I14Rik, 1700056E22Rik, 1810010H24Rik, 1810024B03Rik, 2210016L21Rik, 2310022A10Rik, 2310033P09Rik, 2310057M21Rik, 2610021A01Rik, 2610318N02Rik, 2810021J22Rik, 2810408A11Rik, 3110001I22Rik, 3110070M22Rik, 4833439L19Rik, 4930503L19Rik, 4930519P11Rik, 4930522L14Rik, 4930524J08Rik, 4930558K02Rik, 4933424G06Rik, 4933430I17Rik, 6430550D23Rik, 9430015G10Rik, A130057D12Rik,
A630001G21Rik, Aaas, Aacs, Aagab, Aak1, Aamp, Aar2, Aars2, Aarsd1, Aasdh, Aasdhppt, Abca2, Abcb9, Abcc10, Abcd1, Abcd3, Abcd4, Abce1, Abcf1, Abcf3, Abhd10, Abhd11, Abhd13, Abhd17a, Abhd18,
Abhd4, Abi3, Abitram, Abl2, Abr, Abraxas1, Abt1, Abtb1, Acaca, Acacb, Acad10, Acad11, Acad8, Acad9, Acadm, Acads, Acadsb, Acap2, Acat2, Acbd3, Acbd5, Acbd6, Acin1, Acly, Aco2,
Acot2, Acot7, Acox3, Acp1, Acp2, Acp6, Acss2, Actb, Actl6a, Actn3, Actn4, Actr10, Actr1b, Actr2, Actr3, Actr6, Actr8, Acy1, Acyp1, Adam10, Adam17, Adam9, Adamts6, Adamtsl3, Adar,
Adat1, Adat3, Adck1, Adck2, Adck5, Adcy10, Add1, Adipor1, Adipor2, Adnp, Adora3, Adprh, Adprm, Adprs, Adrm1, Adsl, Adss2, Aebp2, Aen, Afg1l, Afg2a, Afmid, Aga, Agfg1, Agfg2,
Aggf1, Agk, Ago1, Ago2, Ago3, Agpat1, Agpat5, Agps, Agtpbp1, Agtrap, Ahctf1, Ahcyl1, Ahi1, Ahsa1, Aimp1, Aip, Airim, Ak6, Akap1, Akap10, Akap11, Akap13, Akap7, Akirin2, Akr1a1,
Akr1b10, Akr1c13, Akt2, Aktip, Alad, Aldh16a1, Aldh1b1, Aldh3a2, Aldh7a1, Alg1, Alg11, Alg12, Alg13, Alg14, Alg3, Alg5, Alg6, Alg8, Alkbh1, Alkbh5, Alkbh6, Alkbh8, Alms1, Alpl, Alyref,
Ambra1, Amdhd2, Ammecr1l, Amn1, Amz2, Anapc1, Anapc10, Anapc11, Anapc13, Anapc16, Anapc2, Anapc4, Anapc7, Angel2, Angptl2, Ankhd1, Ankib1, Ankle2, Ankra2, Ankrd13c, Ankrd13d, Ankrd16, Ankrd17, Ankrd24, Ankrd35,
Ankrd37, Ankrd39, Ankrd40, Ankrd44, Anks3, Anln, Ano10, Anp32b, Anp32e, Anxa11, Ap1ar, Ap1b1, Ap1g1, Ap1g2, Ap1m1, Ap1s1, Ap2a2, Ap2b1, Ap2m1, Ap2s1, Ap3s2, Ap4b1, Ap4e1, Ap4m1, Ap5m1,
Ap5z1, Apaf1, Apbb1ip, Apbb3, Apc, Apeh, Aph1a, Aph1b, Api5, Aplf, Apmap, Apobec1, Apobec3, Apoo, Apool, Appl2, Aprt, Aptx, Aqr, Arap1, Arb2a, Arcn1, Arel1, Arf1, Arf4,
Arfgap1, Arfgap2, Arfgef1, Arfgef2, Arfip1, Arfip2, Arfrp1, Arglu1, Arhgap1, Arhgap17, Arhgap18, Arhgap26, Arhgap30, Arhgap35, Arhgap4, Arhgdia, Arhgdib, Arhgef1, Arhgef10, Arhgef18, Arhgef2, Arhgef6, Arhgef7, Arid1a, Arid4a,
Arih1, Arih2, Ark2n, Arl1, Arl13b, Arl14ep, Arl15, Arl16, Arl2, Arl2bp, Arl4a, Arl5a, Arl6ip1, Arl6ip4, Arl6ip6, Arl8b, Armc1, Armc10, Armc6, Armc7, Armc9, Armh3, Arpc1a, Arpc2, Arpc4,
Arpc5, Arpc5l, Arpp19, Arpp21, Arrb2, Arsb, Arv1, Arvcf, Asah1, Asb1, Asb15, Asb3, Asb6, Asb7, Asb8, Ascc1, Ascc3, Ash1l, Asl, Asnsd1, Aspscr1, Aste1, Asxl1, Asxl2, Atad2,
Atad3a, Atad5, Atf2, Atf4, Atf5, Atf6, Atf7, Atf7ip, Atg10, Atg101, Atg13, Atg14, Atg16l1, Atg16l2, Atg2a, Atg3, Atg4b, Atg4d, Atg5, Atg7, Atg9b, Atic, Atl2, Atm, Atn1,
Atosa, Atox1, Atp13a1, Atp13a3, Atp1a2, Atp2a2, Atp2c1, Atp5f1a, Atp5f1c, Atp5f1d, Atp5f1e, Atp5mc2, Atp5mc3, Atp5me, Atp5mf, Atp5mg, Atp5mj, Atp5mk, Atp5pb, Atp5pd, Atp5pf, Atp5po, Atp6v0a1, Atp6v0a2, Atp6v0b,
Atp6v0d1, Atp6v0e, Atp6v1b2, Atp6v1c1, Atp6v1f, Atp6v1g2, Atp6v1h, Atp7a, Atp7b, Atp9b, Atpaf1, Atpaf2, Atr, Atraid, Atrip, Atrn, Atxn1l, Atxn2, Atxn2l, Atxn7l2, Atxn7l3, Atxn7l3b, Auh, Aunip, Aup1,
Aurka, Aurkaip1, Avpi1, AW554918, Axdnd1, Axin2, Azi2, B2m, B3galnt2, B3galt4, B3galt5, B3galt6, B3gat3, B4galt5, Babam1, Babam2, Bacc1, Bad, Bag1, Bag4, Bag5, Bag6, Banf1, Banp, Bap1,
Bard1, Batf, Batf3, Bax, Baz1b, Baz2b, Bbip1, Bbof1, Bbs5, Bbs9, BC024978, BC025920, BC049762, Bcap29, Bcar3, Bcas1, Bcas2, Bcat1, Bcat2, Bccip, Bcdin3d, Bckdha, Bcl11b, Bcl2l1, Bcl2l11,
Bcl2l12, Bcl2l14, Bcl7a, Bcl7c, Bclaf3, Bcs1l, Bdp1, Becn1, Bet1, Bfar, Bfsp2, Bicd2, Bicdl1, Bin3, Birc2, Birc5, Birc6, Blmh, Bloc1s1, Bloc1s2, Bloc1s4, Bloc1s5, Bltp1, Bltp3b, Blvra,
Blzf1, Bmal1, Bmf, Bms1, Bnip1, Bnip3l, Bod1, Bod1l, Bola1, Bola2, Bola3, Bop1, Bora, Borcs5, Borcs8, Bpgm, Bpnt1, Bpnt2, Bptf, Brap, Brca1, Brca2, Brd10, Brd3, Brd4,
Brd7, Brd8, Brd9, Brf2, Brms1, Brms1l, Brpf1, Bsdc1, Bsg, Btbd6, Btbd7, Btbd8, Btf3l4, Btrc, Bub1b, Bub3, Bud13, Bud23, Bud31, Bysl, C1d, C1galt1, C1qbp, C2, C2cd2,
C2cd3, C2cd5, C8g, Ca7, Caap1, Cabin1, Cacfd1, Cacnb3, Cacul1, Cacybp, Cage1, Calcoco1, Calcrl, Calm1, Calm2, Calm3, Calr, Calr3, Calu, Camk2d, Camkk1, Camkmt, Caml, Camsap1, Camsap2,
Cant1, Canx, Cap1, Capn10, Capn15, Capn3, Capn7, Capns1, Caprin1, Caprin2, Capza1, Capza2, Capzb, Card6, Carf, Carhsp1, Carm1, Carnmt1, Cars2, Casp8, Casp8ap2, Cat, Catsper2, Catspere2, Cbarp,
Cbfa2t2, Cbfb, Cbl, Cbll1, Cbln3, Cbr4, Cbx5, Cbx6, Cbx7, Cc2d1b, Ccar2, Ccdc107, Ccdc117, Ccdc124, Ccdc126, Ccdc15, Ccdc157, Ccdc163, Ccdc167, Ccdc17, Ccdc174, Ccdc18, Ccdc181, Ccdc191, Ccdc22,
Ccdc28b, Ccdc43, Ccdc47, Ccdc50, Ccdc57, Ccdc59, Ccdc62, Ccdc71, Ccdc71l, Ccdc77, Ccdc86, Ccdc87, Ccdc88b, Ccdc92, Ccdc93, Ccdc97, Ccdc9b, Cchcr1, Ccin, Ccl25, Ccm2, Ccna2, Ccnc, Ccnd3, Ccne1,
Ccng1, Ccng2, Ccnk, Ccnl1, Ccnl2, Ccno, Ccnq, Ccnt1, Ccnt2, Ccny, Ccnyl1, Ccp110, Ccpg1, Ccs, Ccser2, Cct3, Cct4, Cct8, Ccz1, Cd274, Cd2bp2, Cd320, Cd37, Cd3e, Cd47,
Cd5, Cd53, Cd69, Cdadc1, Cdan1, Cdc123, Cdc14a, Cdc26, Cdc27, Cdc34, Cdc37, Cdc40, Cdc42, Cdc42se2, Cdc50a, Cdc5l, Cdc73, Cdca3, Cdca4, Cdca5, Cdca8, Cdin1, Cdipt, Cdiptos, Cdk1,
Cdk10, Cdk11b, Cdk13, Cdk19, Cdk4, Cdk5, Cdk5rap1, Cdk5rap2, Cdk7, Cdk8, Cdkal1, Cdkl3, Cdkn2aip, Cdnf, Cdon, Cdpf1, Cdr2, Cds2, Cebpg, Cebpz, Cebpzos, Celf1, Cenatac, Cenpa, Cenpe,
Cenpf, Cenpk, Cenpl, Cenpp, Cenps, Cenpt, Cenpu, Cenpw, Cep104, Cep120, Cep128, Cep135, Cep152, Cep164, Cep170, Cep19, Cep290, Cep41, Cep43, Cep63, Cep70, Cep76, Cep78, Cep83, Cep97,
Cept1, Cers5, Cert1, Cfap119, Cfap20, Cfap300, Cfap46, Cfap52, Cfap54, Cfap57, Cfap61, Cfap70, Cfap97, Cfl1, Cflar, Cggbp1, Cgrrf1, Chac2, Chaf1a, Chaf1b, Champ1, Chchd1, Chchd2, Chchd3, Chchd4,
Chchd5, Chd1l, Chd8, Chek1, Cherp, Chfr, Chid1, Chka, Chmp2a, Chmp2b, Chmp4b, Chmp5, Chmp6, Chmp7, Chordc1, Chpf, Chrac1, Chrnd, Chst12, Chsy1, Chtf8, Chuk, Churc1, Ciao1, Ciao2a,
Ciao2b, Ciao3, Ciapin1, Cib1, Cic, Cilk1, Cinp, Cipc, Cirbp, Cirsr, Cisd1, Cisd2, Cisd3, Cit, Cited2, Cks2, Clasp1, Clasp2, Clasrp, Clba1, Clcn2, Clcn3, Clcn5, Clcn6, Clcn7,
Cldnd1, Clec12a, Clec16a, Clic4, Clint1, Clk4, Cln3, Clns1a, Clock, Clp1, Clpb, Clpp, Clptm1l, Clpx, Clrn2, Cltc, Cluh, Clybl, Cmas, Cmss1, Cmtm6, Cmtr1, Cmtr2, Cnbd2, Cnbp,
Cnep1r1, Cnih1, Cnih4, Cnnm4, Cnot1, Cnot10, Cnot11, Cnot3, Cnot4, Cnot6, Cnot6l, Cnot8, Cnppd1, Cnpy3, Cnr2, Cnst, Cntrl, Cntrob, Coa4, Coa5, Coa6, Coa7, Coa8, Coasy, Cog2,
Cog3, Cog4, Cog5, Cog7, Cog8, Coil, Col15a1, Colgalt1, Commd1, Commd10, Commd1b, Commd2, Commd4, Commd5, Commd6, Commd7, Commd8, Commd9, Cop1, Copa, Copb1, Copb2, Cope, Copg1, Copg2,
Cops2, Cops4, Cops5, Cops6, Cops7a, Cops7b, Cops8, Cops9, Coq2, Coq4, Coq5, Coq6, Coq8b, Coq9, Coro1a, Coro1b, Coro1c, Coro2b, Coro7, Cox10, Cox11, Cox14, Cox15, Cox16, Cox17,
Cox18, Cox19, Cox20, Cox5a, Cox5b, Cox5b-ps, Cox6a1, Cox6b1, Cox6c, Cox7a2, Cox7a2l, Cox8a, Coxfa4, Cpa3, Cpap, Cpb1, Cpeb2, Cpeb3, Cplane2, Cpne3, Cpsf1, Cpsf3, Cpsf4, Cpsf4l, Cpsf6,
Cpt2, Cptp, Cr2, Cracr2a, Cradd, Cramp1, Crat, Crcp, Creb3, Crebl2, Crebrf, Crebzf, Creld1, Creld2, Crem, Crk, Crlf2, Crlf3, Crls1, Crnkl1, Crocc, Crot, Crtc1, Crtc2, Cryz,
Cs, Cse1l, Csgalnact2, Csk, Csnk1a1, Csnk1g1, Csnk1g2, Csnk1g3, Csnk2a1, Csnk2b, Cspp1, Csrnp2, Cst3, Cstad, Cstb, Cstf2, Cstf2t, Cstf3, Ctc1, Ctcf, Ctdnep1, Ctdp1, Ctdsp1, Ctdspl2, Ctnnb1,
Ctnnbl1, Ctnnd1, Ctsa, Ctsd, Ctse, Ctsh, Ctsl, Ctu1, Ctu2, Cuedc2, Cul2, Cul4a, Cuta, Cutc, Cux1, Cwc15, Cwc22, Cwc25, Cxcr6, Cyb561d2, Cyb5b, Cyb5d2, Cyb5r4, Cycs, Cyp2c50,
Cyp4f13, Cyp4f16, Cyp51, Cyren, Cyrib, Cyth1, Cyth2, Czib, D16Ertd472e, D17H6S53E, D2hgdh, D5Ertd579e, D8Ertd738e, Dact3, Dad1, Dalrd3, Dap3, Dars2, Daxx, Dazap1, Dbil5, Dbnl, Dbr1, Dcaf1, Dcaf10,
Dcaf13, Dcaf17, Dcaf6, Dcaf8, Dcakd, Dcdc2b, Dclre1a, Dclre1b, Dclre1c, Dcp1a, Dcp1b, Dcp2, Dcph1, Dcps, Dctn1, Dctn2, Dctn3, Dctn4, Dctn5, Dctn6, Dctpp1, Dcun1d1, Dcun1d3, Dcun1d5, Dda1,
Ddb1, Ddb2, Ddi2, Ddit3, Ddit4, Ddost, Ddx1, Ddx10, Ddx11, Ddx18, Ddx19a, Ddx19b, Ddx20, Ddx21, Ddx23, Ddx24, Ddx25, Ddx27, Ddx31, Ddx39b, Ddx41, Ddx42, Ddx46, Ddx47, Ddx49,
Ddx50, Ddx51, Ddx52, Ddx55, Ddx56, Deaf1, Dedd2, Def8, Degs1, Dele1, Dennd10, Dennd1a, Dennd2c, Dennd4a, Dennd4b, Dennd6b, Depdc5, Deptor, Dera, Derl1, Derl2, Derpc, Desi1, Desi2, Det1,
Dexi, Dffa, Dffb, Dgat1, Dgcr6, Dgcr8, Dgkq, Dgkz, Dguok, Dhcr7, Dhdds, Dhodh, Dhrs13, Dhrs7b, Dhx15, Dhx16, Dhx29, Dhx30, Dhx34, Dhx35, Dhx36, Dhx37, Dhx38, Dhx8, Dhx9,
Diaph1, Diaph3, Dido1, Dimt1, Dip2a, Dip2b, Dis3l2, Disp1, Disp2, Dlat, Dld, Dlgap4, Dlgap5, Dmac2, Dmap1, Dmxl1, Dna2, Dnaaf10, Dnaaf19, Dnaaf5, Dnai1, Dnai4, Dnai7, Dnaja1, Dnaja3,
Dnajb11, Dnajb12, Dnajb4, Dnajb6, Dnajc10, Dnajc11, Dnajc13, Dnajc14, Dnajc15, Dnajc16, Dnajc17, Dnajc19, Dnajc2, Dnajc24, Dnajc25, Dnajc3, Dnajc30, Dnajc4, Dnajc5, Dnajc7, Dnajc8, Dnajc9, Dnal4, Dnali1, Dnhd1,
Dnlz, Dnm1l, Dnpep, Dnttip1, Dnttip2, Dock4, Dohh, Dok2, Dolk, Dop1a, Dot1l, Dph1, Dph3, Dph5, Dph6, Dpp3, Dpp8, Dpp9, Dpy19l1, Dpy19l4, Dpysl2, Dr1, Dram1, Dram2, Drg1,
Drg2, Dsg2, Dtd2, Dtl, Dtwd1, Dtwd2, Dtx3l, Dtymk, Dus1l, Dus2, Dus4l, Dusp10, Dusp12, Dusp2, Dvl2, Dvl3, Dxo, Dym, Dync1h1, Dync1i2, Dync1li2, Dync2h1, Dync2i1, Dynll1, Dynll2,
Dynlrb2, Dynlt1, Dyrk3, Dzank1, E2f4, E2f6, E2f8, E4f1, Eaf1, Eapp, Ebna1bp2, Ebpl, Ecd, Ece2, Echdc1, Echs1, Edc4, Edem2, Edf1, Edrf1, Eef1a1, Eef1akmt1, Eef1akmt2, Eef1akmt3, Eef1akmt4,
Eef1b2, Eef1e1, Eef1g, Eef2k, Eef2kmt, Eefsec, Eeig2, Efcab14, Efcab7, Efl1, Efr3a, Eftud2, Egf, Egln2, Egr1, Egr2, Ehd1, Ehmt2, Eid2b, Eif1, Eif1a, Eif1ad, Eif2ak1, Eif2ak4, Eif2b1,
Eif2b2, Eif2b3, Eif2b4, Eif2b5, Eif2d, Eif3a, Eif3c, Eif3d, Eif3e, Eif3f, Eif3g, Eif3h, Eif3i, Eif3k, Eif3l, Eif4a1, Eif4a2, Eif4a3, Eif4b, Eif4e, Eif4e2, Eif4ebp1, Eif4g1, Eif4g2, Eif4g3,
Eif4h, Eif5, Eif5a, Eif5b, Eif6, Elac1, Elac2, Elavl1, Elf2, Elk4, Elmo2, Elmod3, Eloa, Eloc, Elof1, Elovl5, Elp1, Elp2, Elp3, Elp4, Elp5, Emc1, Emc10, Emc3, Emc4,
Emc6, Emc7, Emd, Eme2, Emg1, Emid1, Emsy, Endou, Endov, Enkd1, Eno1, Entpd1, Entpd5, Entpd6, Entpd7, Entr1, Eny2, Ep400, Epb41, Epb41l2, Epg5, Ephb6, Epn1, Eprs1, Eps15,
Eps15l1, Epsti1, Erbb3, Erc1, Ercc2, Ercc3, Ercc6, Ercc8, Erg28, Ergic1, Ergic2, Ergic3, Erh, Eri2, Erlec1, Erlin1, Erlin2, Ero1b, Erp29, Erp44, Esco1, Esco2, Esf1, Espl1, Esrra,
Ess2, Esyt2, Etf1, Etfdh, Etfrf1, Etnk1, Ets1, Etv3, Exd2, Exo5, Exoc1, Exoc2, Exoc3, Exoc4, Exoc5, Exoc7, Exosc1, Exosc2, Exosc3, Exosc4, Exosc5, Exosc7, Exosc8, Exosc9, Extl3,
Eya2, Ezh1, Ezh2, Faap100, Fadd, Fads1, Faf1, Faf2, Fahd1, Fahd2a, Faim, Fam114a2, Fam120a, Fam120b, Fam124b, Fam133b, Fam13b, Fam149b, Fam151a, Fam151b, Fam161b, Fam168a, Fam168b, Fam174a, Fam193a,
Fam193b, Fam20b, Fam216a, Fam219a, Fam220a, Fam227b, Fam229b, Fam32a, Fam8a1, Fam90a1b, Fam91a1, Fam98a, Fam98b, Fan1, Fanca, Fancb, Fancc, Fancd2, Fance, Fars2, Farsb, Fasn, Fastk, Fastkd1, Fastkd2,
Fastkd3, Fastkd5, Fau, Fbf1, Fbh1, Fbl, Fbrsl1, Fbxl12, Fbxl13, Fbxl15, Fbxl18, Fbxl19, Fbxl20, Fbxl3, Fbxl5, Fbxl6, Fbxl9, Fbxo10, Fbxo11, Fbxo22, Fbxo24, Fbxo34, Fbxo38, Fbxo4, Fbxo42,
Fbxo45, Fbxo46, Fbxo47, Fbxo48, Fbxo5, Fbxo9, Fbxw11, Fbxw2, Fbxw5, Fbxw7, Fbxw8, Fbxw9, Fcer1g, Fcf1, Fchsd1, Fchsd2, Fdft1, Fdps, Fdx1, Fdx2, Fdxacb1, Fem1a, Fem1c, Fen1, Fer1l4,
Fermt3, Fggy, Fh1, Fhod1, Fibp, Ficd, Fignl1, Fip1l1, Fis1, Fitm2, Fiz1, Fkbp15, Fkbp1a, Fkbp5, Fktn, Flad1, Flnb, Flot1, Flt3l, Flywch1, Fmnl1, Fn3k, Fnbp4, Fndc11, Fnip2,
Fntb, Foxa3, Foxd2, Foxj3, Foxk1, Foxk2, Foxo4, Foxred1, Foxred2, Fpgs, Fpgt, Fra10ac1, Frg1, Frg2f1, Frmd4a, Frs3, Fth1, Ftl1, Fto, Fubp1, Fubp3, Fuca1, Fxr2, Fxyd4, Fyco1,
Fyn, Fyttd1, Fzr1, G2e3, G3bp1, G3bp2, G430095P16Rik, Gaa, Gabarap, Gabpa, Gabpb1, Gadd45a, Gadd45g, Gak, Gale, Galk2, Galns, Galnt2, Galr3, Gamt, Gan, Ganab, Ganc, Gapdh, Gapvd1,
Gar1, Garin5a, Garnl3, Garre1, Gart, Gas2l3, Gata1, Gata3, Gatad1, Gatad2a, Gatad2b, Gatb, Gatc, Gba1, Gbf1, Gbp8, Gbp9, Gcat, Gcc1, Gcc2, Gclm, Gdap2, Gdf9, Gdi2, Gdpd5,
Gdpgp1, Gemin4, Gemin5, Gemin7, Gen1, Get1, Get4, Gfm1, Gfm2, Gfod2, Gfpt1, Gfus, Gga3, Ggact, Ggcx, Ggt1, Ggt7, Ggta1, Gid4, Gid8, Gigyf2, Gin1, Ginm1, Gins1, Gins2,
Gins3, Gins4, Git1, Glb1l, Gle1, Glg1, Glipr1, Glo1, Glod4, Glrx3, Gltp, Glud1, Glyr1, Gm10382, Gm10384, Gm10717, Gm10722, Gm10941, Gm10964, Gm12185, Gm13547, Gm20390, Gm20431, Gm20458, Gm20503,
Gm20517, Gm20695, Gm21974, Gm21985, Gm21992, Gm26920, Gm26938, Gm26965, Gm28043, Gm28047, Gm28051, Gm28557, Gm28778, Gm29394, Gm29427, Gm29609, Gm2a, Gm37988, Gm42878, Gm43552, Gm43738, Gm49486, Gm5113, Gm5447, Gm5617,
Gm7008, Gm973, Gm9958, Gmcl1, Gmeb2, Gmfb, Gmfg, Gmip, Gmnn, Gmppb, Gmpr2, Gmps, Gna11, Gna13, Gnai3, Gnb1, Gnb1l, Gne, Gng10, Gng5, Gng7, Gngt2, Gnl1, Gnl2, Gnl3,
Gnl3l, Gnpat, Gnpnat1, Gnptab, Golga1, Golga4, Golga5, Golga7, Golm2, Gon7, Gorab, Gorasp2, Gosr1, Gosr2, Got1, Gpaa1, Gpalpp1, Gpam, Gpank1, Gpatch1, Gpatch11, Gpatch2l, Gpatch4, Gpd2, Gphr,
Gpkow, Gpn3, Gpr107, Gpr108, Gpr137, Gpr137c, Gpr155, Gpr183, Gpr55, Gps2, Gpx1, Grap, Grb2, Grhl1, Gria1, Grk4, Grpel1, Grpel2, Grsf1, Grwd1, Gse1, Gsk3a, Gsk3b, Gsn, Gspt1,
Gsr, Gss, Gsta4, Gstcd, Gstm4, Gsto1, Gsto2, Gstp1, Gstz1, Gtf2a2, Gtf2b, Gtf2e2, Gtf2f1, Gtf2f2, Gtf2h1, Gtf2h2, Gtf2h3, Gtf2h4, Gtf2h5, Gtf2i, Gtf3c1, Gtf3c2, Gtf3c3, Gtf3c4, Gtf3c5,
Gtpbp2, Gtpbp3, Gtpbp4, Gtpbp8, Gtse1, Gucd1, Guf1, Guk1, Gxylt1, Gypc, Gys1, Gzf1, Gzma, H1f4, H2-Eb2, H2-T24, H2ac21, H2az2, H3c2, H4c1, Hacd2, Hacl2, Hagh, Hamp, Harbi1,
Hars1, Hars2, Hat1, Haus2, Haus3, Haus4, Haus5, Haus6, Haus8, Hax1, Hbs1l, Hccs, Hcfc1, Hcfc1r1, Hcls1, Hcn3, Hdac1, Hdac10, Hdac5, Hdac7, Hddc3, Hdgf, Hdgfl2, Hdhd2, Hdhd3,
Hdlbp, Heatr1, Heatr5a, Heatr5b, Heatr6, Hectd1, Hectd3, Hectd4, Hells, Helq, Hemgn, Hemk1, Hepacam2, Herpud2, Hexd, Hexim2, Hgh1, Hgs, Hibadh, Hif1a, Hif1an, Hikeshi, Hinfp, Hint1, Hint3,
Hipk1, Hipk3, Hira, Hirip3, Hjurp, Hk2, Hltf, Hmbox1, Hmgb1, Hmgn2, Hmgxb3, Hmgxb4, Hmox1, Hnrnpa1, Hnrnpa2b1, Hnrnpa3, Hnrnpd, Hnrnpf, Hnrnph1, Hnrnpl, Hnrnpll, Hnrnpm, Hnrnpu, Homer1, Hook2,
Hook3, Hpf1, Hps4, Hps5, Hps6, Hrob, Hsbp1, Hsd11b1, Hsd17b4, Hsdl2, Hsf1, Hsf2, Hsp90aa1, Hsp90ab1, Hspa14, Hspa2, Hspa4, Hspa4l, Hspa5, Hspa8, Hspbap1, Hspd1, Hspe1, Hsph1, Htatsf1,
Htra2, Hus1, Hycc2, Hyls1, Iah1, Iba57, Ice1, Ice2, Icmt, Idh3b, Ids, Ier3ip1, Iffo2, Ifi27, Ifnar1, Ifngr1, Ifrd2, Ift122, Ift140, Ift172, Ift20, Ift25, Ift46, Ift54, Ift56,
Ift70b, Ift80, Ift81, Ift88, Iftap, Igf2bp3, Ighmbp2, Ighv1-26, Igkv20-101-2, Ikbip, Ikzf2, Ikzf3, Ikzf5, Il12rb2, Il2ra, Il2rb, Il4i1, Il6st, Il7r, Ilf3, Ilkap, Ilrun, Immp1l, Immt, Impa2,
Impact, Impdh2, Inafm1, Inafm2, Inca1, Incenp, Ing3, Ing5, Inhca, Inip, Inka2, Ino80, Ino80b, Ino80c, Ino80e, Inpp5b, Inpp5f, Inpp5k, Insig1, Insig2, Insr, Ints1, Ints10, Ints11, Ints12,
Ints14, Ints2, Ints4, Ints5, Ints9, Invs, Ip6k2, Ipmk, Ipo11, Ipo13, Ipo5, Ipo8, Ipo9, Ipp, Ippk, Iqcc, Iqce, Iqcg, Iqch, Iqck, Iqgap2, Irag2, Irak1bp1, Irak4, Irf1,
Irf2, Irf2bp1, Irf2bp2, Irf3, Irf9, Irgq, Isca1, Isca2, Iscu, Isg20, Isg20l2, Ist1, Isy1, Itfg1, Itga2b, Itga6, Itgav, Itgb1bp1, Itgb2, Itgb3bp, Itk, Itpa, Itpkb, Itpkc, Itpr1,
Itprip, Ivns1abp, Jak1, Jmjd6, Josd1, Josd2, Kansl3, Kars1, Kat14, Kat5, Kat6b, Kat7, Kat8, Katna1, Katnb1, Katnbl1, Katnip, Kbtbd3, Kbtbd4, Kbtbd7, Kbtbd8, Kcna2, Kcna3, Kcnk5, Kctd1,
Kctd13, Kctd18, Kctd2, Kctd20, Kctd3, Kctd5, Kdelr2, Kdg4, Kdm1a, Kdm1b, Kdm2b, Kdm3a, Kdm3b, Kdm4d, Kdm5d, Kdm8, Kdsr, Keap1, Khdrbs1, Khnyn, Kif11, Kif15, Kif18a, Kif1c, Kif20a,
Kif20b, Kif22, Kif23, Kif2c, Kif3a, Kif3b, Kif7, Kif9, Kifbp, Kifc1, Kifc5b, Kin, Klf10, Klf16, Klf7, Klhdc10, Klhdc2, Klhdc3, Klhdc4, Klhdc8b, Klhl11, Klhl12, Klhl18, Klhl2, Klhl20,
Klhl28, Klhl6, Klhl8, Kmt2a, Kmt2b, Kmt5a, Knl1, Knop1, Kntc1, Kpna1, Kpna3, Kpna4, Kpna6, Kpna7, Kpnb1, Kptn, Kri1, Krit1, Krr1, Krtcap2, Ksr1, Ktn1, Kxd1, Kyat1, Kyat3,
L3mbtl2, Lactb2, Lamtor1, Lamtor2, Lamtor3, Lamtor5, Lap3, Large2, Larp1, Larp1b, Larp4b, Larp7, Lars1, Lars2, Lat, Lats1, Lbhd1, Lbr, Lca5l, Lck, Lclat1, Lcmt1, Lcmt2, Lcor, Lcorl,
Lcp2, Ldah, Ldb1, Ldlr, Lef1, Lemd2, Leng8, Leo1, Letm1, Lgals3, Lgals8, Lgals9, Lgi1, Lhpp, Lias, Lig1, Lig3, Lig4, Limk1, Limk2, Lims1, Lin37, Lin54, Lins1, Lipa,
Lipt1, Litaf, Llgl1, Llph, Lman2, Lmbr1l, Lmbrd1, Lmbrd2, Lmf1, Lmln, Lmna, Lmnb1, Lmnb2, Lnpep, Lnpk, Lnx2, Lonp1, Lonp2, Lpcat1, Lpcat3, Lpin1, Lrch3, Lrch4, Lrif1, Lrig1,
Lrmda, Lrp10, Lrp12, Lrp8, Lrpprc, Lrrc14, Lrrc24, Lrrc27, Lrrc28, Lrrc42, Lrrc46, Lrrc47, Lrrc51, Lrrc57, Lrrc58, Lrrc59, Lrrc8b, Lrrc8c, Lrrc8d, Lrrcc1, Lrriq3, Lrrk1, Lrsam1, Lsm1, Lsm10,
Lsm11, Lsm12, Lsm14a, Lsm2, Lsm3, Lsm4, Lsm5, Lsm8, Lss, Lta4h, Ltn1, LTO1, Ltv1, Luc7l, Luc7l3, Ly6e, Ly96, Lyar, Lypla1, Lyrm1, Lyrm2, Lyrm4, Lyrm7, Lyset, Lysmd1,
Lysmd3, Lyst, Lzic, Lztr1, M6pr, Macroh2a1, Mad2l1, Mad2l1bp, Maea, Maf1, Mafg, Mageb3, Magoh, Magohb, Mak16, Malsu1, Malt1, Mamdc4, Maml1, Mamstr, Man1b1, Man2b1, Man2c1, Manbal, Manea,
Maoa, Map1lc3b, Map1s, Map2k2, Map2k5, Map2k6, Map2k7, Map3k11, Map3k14, Map3k2, Map3k4, Map3k7, Map4k1, Map7d1, Mapda, Mapk14, Mapk1ip1, Mapk1ip1l, Mapk6, Mapk8, Mapk8ip3, Mapkap1, Mapkapk2, Mapkapk5, Mapkbp1,
Marchf5, Marchf7, Marchf8, Marf1, Mark2, Mark3, Mars1, Mars2, Maskbp3, Mastl, Matcap1, Matr3, Max, Mbd2, Mbd4, Mbd5, Mbd6, Mbip, Mblac1, Mblac2, Mbtd1, Mcat, Mccc1, Mcee, Mcfd2,
Mcl1, Mcm2, Mcm3ap, Mcm7, Mcm8, Mcmbp, Mcoln1, Mcph1, Mcrip1, Mcrs1, Mcts1, Mdc1, Mdh1b, Mdm2, Mdm4, Mdn1, Mdp1, Me2, Mea1, Mecr, Med1, Med11, Med13, Med17, Med18,
Med19, Med20, Med21, Med24, Med25, Med26, Med27, Med28, Med29, Med30, Med31, Med4, Med6, Med7, Med8, Med9, Mef2a, Mef2d, Megf9, Meig1, Melk, Memo1, Men1, Mepce, Mesd,
Metap1d, Mettl1, Mettl13, Mettl14, Mettl15, Mettl16, Mettl17, Mettl18, Mettl2, Mettl22, Mettl23, Mettl25, Mettl25b, Mettl26, Mettl28, Mettl4, Mettl5, Mettl6, Mettl8, Mettl9, Mex3c, Mfap1a, Mfap1b, Mfap3, Mff,
Mfn1, Mfn2, Mfng, Mfsd11, Mgat1, Mgat4a, Mgme1, Mgst3, Mia3, Mib1, Micos10, Micos13, Micu1, Mideas, Midn, Mief1, Mier1, Mims1, Mindy2, Mindy3, Mink1, Mipep, Mipol1, Mis12, Mis18a,
Mis18bp1, Mitd1, Mkks, Mknk1, Mknk2, Mkrn2, Mlec, Mllt1, Mllt3, Mlst8, Mlx, Mlxip, Mmaa, Mmab, Mmachc, Mmadhc, Mmd, Mmgt1, Mmut, Mnat1, Mnt, Moap1, Mob1a, Mob2, Mob4,
Mocs1, Mocs2, Mogat1, Mok, Mon2, Morc3, Morf4l1, Morn1, Mospd2, Mospd3, Mov10, Mpc1, Mpc2, Mpdu1, Mphosph10, Mphosph8, Mprip, Mpv17, Mpv17l2, Mpzl1, Mpzl3, Mrfap1, Mrgbp, Mri1, Mrm1,
Mrm2, Mrm3, Mrnip, Mroh1, Mroh8, Mrpl1, Mrpl10, Mrpl11, Mrpl12, Mrpl13, Mrpl15, Mrpl16, Mrpl17, Mrpl18, Mrpl19, Mrpl20, Mrpl21, Mrpl22, Mrpl3, Mrpl30, Mrpl32, Mrpl33, Mrpl35, Mrpl36, Mrpl39,
Mrpl40, Mrpl41, Mrpl42, Mrpl43, Mrpl44, Mrpl45, Mrpl46, Mrpl48, Mrpl49, Mrpl50, Mrpl51, Mrpl52, Mrpl53, Mrpl54, Mrpl55, Mrpl57, Mrpl58, Mrpl9, Mrps10, Mrps11, Mrps14, Mrps15, Mrps16, Mrps17, Mrps18c,
Mrps21, Mrps22, Mrps23, Mrps26, Mrps27, Mrps30, Mrps31, Mrps33, Mrps34, Mrps35, Mrps5, Mrps7, Mrps9, Mrrf, Mrtfa, Mrto4, Ms4a1, Ms4a2, Ms4a4b, Msh3, Msl2, Msrb1, Msto1, Mta2, Mta3,
Mtarc2, Mtbp, Mtch1, Mtch2, Mterf2, Mterf3, Mterf4, Mtf2, Mtfr1, Mtfr1l, Mtg1, Mtg2, Mthfd1, Mthfd1l, Mthfr, Mthfsd, Mtif2, Mtif3, Mtln, Mtmr10, Mtmr14, Mtmr2, Mtmr6, Mtmr9, Mtnap1

Transcription factor: Zfpm1 (zinc finger protein, multitype 1)
